Organism: Homo sapiens
Source: Harmonizome dataset Pathway Commons Protein-Protein Interactions
Set type: interacting protein
Association: protein-protein associations from low-throughput or high-throughput protein-protein interaction data
Measurement: association by data aggregation

Genes (33):
- PFDN5 (prefoldin subunit 5)
- PPP6R1 (protein phosphatase 6 regulatory subunit 1)
- PRPS1 (phosphoribosyl pyrophosphate synthetase 1)
- RUVBL2 (RuvB like AAA ATPase 2)
- NUDC (nuclear distribution C, dynein complex regulator)
- CACYBP (calcyclin binding protein)
- URI1 (URI1 prefoldin like chaperone)
- ANKRD52 (ankyrin repeat domain 52)
- PFDN2 (prefoldin subunit 2)
- AIP (AHR interacting HSP90 co-chaperone)
- UBC (ubiquitin C)
- PIH1D1 (PIH1 domain containing 1)
- TTC1 (tetratricopeptide repeat domain 1)
- SUGT1 (SGT1 assembly cochaperone of MIS12 kinetochore complex)
- CDC37 (cell division cycle 37, HSP90 cochaperone)
- PFDN6 (prefoldin subunit 6)
- USP19 (ubiquitin specific peptidase 19)
- ZNHIT2 (zinc finger HIT-type containing 2)
- DNAAF10 (dynein axonemal assembly factor 10)
- PLK1 (polo like kinase 1)
- PPP6R2 (protein phosphatase 6 regulatory subunit 2)
- PDRG1 (p53 and DNA damage regulated 1)
- UXT (ubiquitously expressed prefoldin like chaperone)
- PHGDH (phosphoglycerate dehydrogenase)
- POLR2E (RNA polymerase II, I and III subunit E)
- ANKRD44 (ankyrin repeat domain 44)
- RUVBL1 (RuvB like AAA ATPase 1)
- APP (amyloid beta precursor protein)
- BAG3 (BAG cochaperone 3)
- PPP6C (protein phosphatase 6 catalytic subunit)
- SH3GLB2 (SH3 domain containing GRB2 like, endophilin B2)
- ANKRD28 (ankyrin repeat domain 28)
- RPAP3 (RNA polymerase II associated protein 3)

Gene list: DPCD
deleted in primary ciliary dyskinesia homolog (mouse).  (NCBI Entrez Gene Database, 25911)
Link: http://www.ncbi.nlm.nih.gov/gene/25911
